# Harel-Yoon syndrome

Organism: Mus musculus
Source: Alliance of Genome Resources disease annotations
Evidence codes: IEA electronic annotation

A syndrome that is characterized by delayed psychomotor development, intellectual disability, truncal hypotonia, spasticity, and peripheral neuropathy and that has material basis in heterozygous mutation in the ATAD3A gene on chromosome 1p36.

Associated genes (1):
- Atad3a (ATPase family, AAA domain containing 3A): implicated via orthology, IEA based on ATAD3A (Hsa), bor (Dme)

Identifier: DOID:0081395
Synonyms: HAYOS; Ocular anomalies-axonal neuropathy-developmental delay syndrome
Parent terms: is a autosomal dominant disease; is a autosomal recessive disease; is a intellectual disability; is a syndrome; is a peripheral nervous system disease; is a Neurodevelopmental Disorders; is a Psychomotor Disorders
